Organism: Mus musculus
Source: Mouse Genome Informatics, Mammalian Phenotype annotations of single-gene genotypes

Genes whose perturbation gives this phenotype (6):
- Cldn2 (claudin 2): Cldn2<tm1Muto>/Cldn2<tm1Muto> PMID:20385797
- Slc12a1 (solute carrier family 12, member 1): Slc12a1<tm2Haca>/Slc12a1<tm2Haca> PMID:17215439
- Akr1b1 (aldo-keto reductase family 1 member B): Akr1b1<tm1Skc>/Akr1b1<tm1Skc> PMID:10913167
- Nos1 (nitric oxide synthase 1, neuronal): Nos1<tm1Plh>/Nos1<tm1Plh> PMID:10966931
- Adcy6 (adenylate cyclase 6): Adcy6<tm1Yich>/Adcy6<tm1Yich> PMID:20466003; Adcy6<tm2Yich>/Adcy6<tm2Yich> PMID:20466003
- Slc9a3 (solute carrier family 9 (sodium/hydrogen exchanger), member 3): Slc9a3<tm1Ges>/Slc9a3<tm1Ges> PMID:9662405

Phenotype: abnormal renal water reabsorption
any anomaly in the process by which water is passively transported out of the renal tubules back into the bloodstream
Identifier: MP:0010108
Synonyms: abnormal kidney water reabsorption; abnormal nephron water absorption; abnormal renal water absorption
Parent terms: is a abnormal fluid regulation; is a abnormal renal reabsorption; is a abnormal renal water transport
